Compound: FLIBANSERIN
Species: Homo sapiens
Database: DGIdb

Targets (5):
- HTR2A (5-hydroxytryptamine receptor 2A): inhibitor; GuideToPharmacology, TTD, TdgClinicalTrial
- HTR1A (5-hydroxytryptamine receptor 1A): agonist; GuideToPharmacology, TTD, TdgClinicalTrial
- CYP2C9 (cytochrome P450 family 2 subfamily C member 9): FDA, PharmGKB
- CYP2C19 (cytochrome P450 family 2 subfamily C member 19): FDA, PharmGKB
- CYP2D6 (cytochrome P450 family 2 subfamily D member 6 (gene/pseudogene)): FDA, PharmGKB
